Organism: Homo sapiens
Source: ChEA3 tissue library, innate immunity
Content: genes co-expressed with the factor in samples of this tissue

Co-expressed genes (300):
DEFB135, RP11-60E8.3, AC002519.6, ACTG1P22, H1-9P, RP11-98D18.7, RP11-645C24.6, CTD-2036J7.1, RP11-147L13.7, HMGB1P9, RPEP4, RPL7AP2, USP17L7, ZNF807P, RP11-793H4.1, AC005776.1, CTD-3233P19.8, AC098831.4, MT1P3, AC074338.4, RP11-1212A22.7, USP17L23, KLHL31, RPEL1, SUSD5,
RP11-763B22.7, RP11-67P15.1, RPS4XP9, SHISA8, OACYLP, RP11-342M3.2, PCDHGA7, PFN1P3, SGCA, RP11-190C22.1, AC002075.4, RP3-370M22.8, RP11-193H5.8, IFNWP2, RP11-111F5.2, AC108938.5, BRI3BPP1, RP11-420K14.6, EIF3LP2, RPL23AP3, JMJD7-PLA2G4B, TACR1, RP11-391L3.5, BMS1P16, HSFY1,
RP3-399J4.4, IGHV3-53, RPL12P29, MESP1, ABCB11, RP11-295B17.6, RP11-539G18.1, PLGLB2, SLC4A9, ZNF813, TNPO1P1, ZNF75D, TRIM60P18, CTD-3145H4.1, SDR16C6P, SLC35C1, TEKT3, AKR1B10P2, P2RX5, FBXL4, POU5F2, RP11-311P8.2, SELE, TMSB10P1, ZNF587P1,
UGT1A7, ITPRID1, RPL21P39, DAAM2, SPAAR, DHFR2, UGT2B7, KATNB1, CCDC73, ULK4P2, NPM1P34, TSSK3, ZNF454, RP11-219A15.1, FAM163A, USP17L2, INSC, IGHV1-24, RP11-318G8.2, RPL7AP30, DUX4L37, RPL21P33, HMCN2, ERMARD, RPL23AP2,
NTN5, GPR18, AC009487.6, FGF22, USP26, ZFP37, YBX1P10, CCDC141, RP11-692N5.2, SLC25A26, PNLIPP1, PDK2, RPL5P3, RP11-687F6.4, ELMOD3, RPS11P5, RP11-367G18.2, SMARCAL1, SLC41A3, RPL9P7, PLGLB1, FRMPD3, FTLP6, B3GLCT, SCML4,
TOE1, GRM7, EEF1A1P3, LYPD6B, CD79B, CTSE, C1orf210, RP4-635E18.9, AKAP19, TTC27, TSSK2, ASMT, IGHG1, RPL7P44, CCDC192, EFHC2, AP1G2, DUX4L50, PRMT8, RP3-393P12.1, RP11-1305N21.3, FBXO40, BARX2, AC013474.4, ST6GAL1,
AC006386.1, AC012005.1, SLC1A1, RPL21P122, DHRS12, SSPN, PFN1P2, RPL10P3, RPL21P7, WDSUB1, RP11-351I24.3, LMNTD1, RP13-93L13.2, RP11-927P21.7, KIAA1755, CCDC81, CASQ2, CROCCP2, RP11-889L3.1, RHOXF2, RP11-680E19.1, RP11-927P21.5, EDRF1, TRBJ2-7, TMPRSS11BNL,
DENND6A, TMEM154, SLC22A9, MIA2, RC3H2, IMPG2, NR2C1, BP-21201H5.1, CLDN10, FTLP10, PFN1P8, AGBL1, SULT1E1, ZNF468, PALS2, SACK1C, RAD9B, TMEM210, DCAF5, RP11-177B4.1, NIF3L1, TMCO4, TMEM239, BRAT1, SSX5,
ABHD12B, SPATA3, KLK7, RP11-848G14.2, C3orf86P, CLLU1, VWA7, PHB1P20, BEND7, PROCA1, CRTC3, SIPA1L3, CELA3B, TNFRSF13C, ZNF662, WNK4, RP11-34P1.1, AC009967.3, LTV1, CPB1, LINC00674, WSCD2, CLCN6, TLR9, AC107081.1,
RP11-56B16.2, PROSER1, AC063976.7, SHC1P2, RFT1, CFAP299, DYNC1I1, DPH6, IGHD, NIP7, NUAK2, PDCD2, LBH, RP11-134E15.2, SOWAHD, CDC37L1, PLEKHN1, AP4B1, GLT8D2, NPC1L1, PVRIG, RP13-104F24.1, ZNF236, TAS2R4, AL513412.1,
PDILT, RP11-1023L17.1, CHMP4C, CDH26, BTN2A2, RPL18AP15, NPAP1P3, RP11-402P6.15, RP11-1277A3.2, CEP57L1, AC019109.1, RP11-849H4.2, PTPRB, PARGP1, HTR3B, COL20A1, VPS39, SLC30A10, IGHVII-23-1, AC004980.9, ZNF415, SLA, TLCD4, NIPSNAP3B, PAEP,
PIAS4, RP5-1000K24.2, IGKV3OR2-268, ZNF433, RP11-1109M24.14, ATP6V1G1P7, GOLGA2P11, ZSCAN25, TLE2, APOBEC3H, ST8SIA6, ADH6, CDRT4, WDR97, MCCC2, IGKC, ZNF836, IGKV3-20, COL9A3, RP11-566K19.12, NPIPB9, DGCR2, DCHS2, NDUFAF6, LURAP1

Transcription factor: EVX2 (even-skipped homeobox 2)
